# Acute Intermittent Porphyria AIP

Organism: Homo sapiens
Source: Enrichr library MAGMA Drugs and Diseases
Set type: genes mapped to variants associated with a trait
Resource: https://github.com/nybell/drugsets/tree/main/DATA/GENESETS

Genes (43):
- KCNH2 (potassium voltage-gated channel subfamily H member 2)
- HTR2C (5-hydroxytryptamine receptor 2C)
- TP53 (tumor protein p53)
- CYP3A4 (cytochrome P450 family 3 subfamily A member 4)
- CCK (cholecystokinin)
- HTR2B (5-hydroxytryptamine receptor 2B)
- ADRA1A (adrenoceptor alpha 1A)
- HTR7 (5-hydroxytryptamine receptor 7)
- HSPA4 (heat shock protein family A (Hsp70) member 4)
- DRD3 (dopamine receptor D3)
- NTS (neurotensin)
- HRH4 (histamine receptor H4)
- CYP2E1 (cytochrome P450 family 2 subfamily E member 1)
- TRPC5 (transient receptor potential cation channel subfamily C member 5)
- CYP2C9 (cytochrome P450 family 2 subfamily C member 9)
- HTR6 (5-hydroxytryptamine receptor 6)
- ABCB1 (ATP binding cassette subfamily B member 1)
- CALM1 (calmodulin 1)
- SMPD1 (sphingomyelin phosphodiesterase 1)
- ORM1 (orosomucoid 1)
- HTR1A (5-hydroxytryptamine receptor 1A)
- BDNF (brain derived neurotrophic factor)
- CYP1A2 (cytochrome P450 family 1 subfamily A member 2)
- DRD4 (dopamine receptor D4)
- ADRA2B (adrenoceptor alpha 2B)
- HTR2A (5-hydroxytryptamine receptor 2A)
- DRD1 (dopamine receptor D1)
- CHRM1 (cholinergic receptor muscarinic 1)
- CHRM3 (cholinergic receptor muscarinic 3)
- ORM2 (orosomucoid 2)
- ADRA1B (adrenoceptor alpha 1B)
- DRD2 (dopamine receptor D2)
- ABCG2 (ATP binding cassette subfamily G member 2 (JR blood group))
- EPM2A (EPM2A glucan phosphatase, laforin)
- NR1I2 (nuclear receptor subfamily 1 group I member 2)
- THPO (thrombopoietin)
- ADRA2A (adrenoceptor alpha 2A)
- ADRA1D (adrenoceptor alpha 1D)
- IDH1 (isocitrate dehydrogenase (NADP(+)) 1)
- HRH1 (histamine receptor H1)
- CYP2D6 (cytochrome P450 family 2 subfamily D member 6 (gene/pseudogene))
- DRD5 (dopamine receptor D5)
- ADRA2C (adrenoceptor alpha 2C)
